Organism: Homo sapiens
Source: Harmonizome dataset ENCODE Transcription Factor Binding Site Profiles (part 1 of 2)
Set type: transcription factor binding site profile
Association: gene-transcription factor binding site profile associations by binding of transcription factor near transcription start site of gene in cell line
Measurement: transcription factor DNA-binding by ChIP-seq

Genes (3279):
AARS1, AASDH, AASDHPPT, AASS, AATF, ABCA11P, ABCA15P, ABCB7, ABCC1, ABCC11, ABCC3, ABCD3, ABCF2, ABCG1, ABHD1, ABHD10, ABHD11, ABHD12B, ABHD13, ABHD5, ABHD6, ABLIM2, ABRACL, ABT1, ACAD8,
ACAP3, ACBD3, ACD, ACE2, ACKR3, ACLY, ACOT13, ACOX2, ACOX3, ACP6, ACSL3, ACSS2, ACSS3, ACTA2, ACTB, ACTL7A, ACTN1, ACTR1B, ACTR2, ACTR6, ADAM28, ADAM8, ADAM9, ADAMTS15, ADAP1,
ADAR, ADARB1, ADAT1, ADAT2, ADAT3, ADCY10, ADGRE1, ADGRF4, ADGRG1, ADGRG6, ADH5, ADIPOR1, ADK, ADM2, ADNP, ADPGK, ADRM1, ADSS2, AEBP1, AFAP1L1, AFF1, AFG2B, AGA, AGAP1, AGBL2,
AGBL5, AGER, AGFG2, AGGF1, AGK, AGO2, AGPS, AGR2, AGT, AGTPBP1, AGXT, AHCY, AIG1, AIRIM, AKAP17A, AKAP5, AKAP7, AKNA, AKT1S1, AKTIP, ALDH18A1, ALDH3A2, ALDH3B1, ALG10, ALG10B,
ALG13, ALG1L1P, ALG3, ALG8, ALKBH2, ALKBH8, ALOXE3, ALPK1, ALS2, AMACR, AMD1, AMIGO2, ANAPC13, ANG, ANK2, ANKLE2, ANKRD1, ANKRD10, ANKRD11, ANKRD13A, ANKRD13D, ANKRD2, ANKRD22, ANKRD34A, ANKRD40,
ANKRD42, ANKRD53, ANKRD9, ANKZF1, ANLN, ANP32A, ANP32B, ANXA1, ANXA2R, ANXA3, ANXA4, ANXA7, ANXA9, AOPEP, AP1AR, AP1M1, AP1S1, AP2A1, AP3B2, AP3M1, AP4B1, APBB1IP, APBB2, APLF, APLN,
APOLD1, APRT, ARAP3, AREL1, ARF1, ARF6, ARG2, ARHGAP11A, ARHGAP21, ARHGAP22, ARHGAP24, ARHGAP26, ARHGAP32, ARHGEF17, ARID3A, ARID4A, ARID5B, ARIH2, ARIH2OS, ARL15, ARL5B, ARL6IP5, ARL8A, ARL8B, ARMC10,
ARMC12, ARMC3, ARMC5, ARMC6, ARNT, ARPC1A, ARPC1B, ARRDC1-AS1, ARRDC3, ARSK, ASAH1, ASB13, ASB16-AS1, ASCC3, ASCL2, ASF1A, ASIC1, ASNS, ASNSD1, ASS1, ATAD2, ATE1, ATF2, ATF6, ATF7,
ATF7IP, ATG16L1, ATG2A, ATG2B, ATG3, ATG5, ATG7, ATG9A, ATIC, ATL1, ATMIN, ATN1, ATOSA, ATP11A, ATP2B4, ATP2C1, ATP2C2, ATP5IF1, ATP5MC1, ATP5MC2, ATP5MG, ATP5PD, ATP6V0C, ATP6V0E1, ATP6V1A,
ATP6V1C2, ATP6V1D, ATP6V1G2, ATPSCKMT, ATR, ATRAID, ATXN1, ATXN1L, AURKA, AURKB, AXDND1, AZI2, B3GAT3, B3GLCT, B3GNT6, B4GALNT3, B4GALT1, B4GALT2, BACE2, BAG3, BAK1, BASP1, BASP1-AS1, BATF, BAZ1B,
BBOX1, BCAP29, BCAS2, BCL2L13, BCL6, BCL7C, BDP1, BEND6, BEST1, BFAR, BFSP1, BHLHE22, BHLHE40, BHLHE41, BICDL3P, BICRA, BICRAL, BIN2, BKGD, BLOC1S1, BLOC1S1-RDH5, BLOC1S3, BLTP3A, BLVRB, BMAL2,
BMS1, BMS1P4, BOD1L1, BPIFA4P, BRAF, BRCA1, BRD10, BRD4, BRD7P3, BRD8, BRDT, BRINP3, BRIX1, BSN, BSN-DT, BST2, BTBD7, BTC, BTF3L4, BTG1, BUD31, BYSL, C10orf67, C11orf71, C15orf61,
C16orf89, C17orf107, C17orf58, C17orf75, C18orf32, C18orf63, C19orf47, C19orf48P, C1orf174, C1orf226, C1QTNF6, C1RL, C1RL-AS1, C2CD5, C2orf15, C2orf76, C3, C4BPA, C4orf33, C4orf46, C5, C5AR1, C5AR2, C5orf15, C5orf22,
C5orf46, C6orf132, C9orf163, C9orf43, C9orf72, CA8, CABLES1, CABLES2, CABS1, CACNB1, CACNG4, CACTIN-AS1, CALCOCO2, CALCRL, CALHM5, CAMK2D, CAMK2G, CAMKMT, CAMP, CANX, CAPN1, CAPN10, CAPN8, CAPS2, CAPZA1,
CARD9, CARHSP1, CARS1, CARS2, CASC15, CASP4, CASP9, CASS4, CAST, CAT, CATSPERD, CATSPERZ, CBS, CBX4, CBX5, CBX8, CBY2, CCDC14, CCDC146, CCDC159, CCDC160, CCDC171, CCDC174, CCDC18, CCDC186,
CCDC191, CCDC196, CCDC28A, CCDC30, CCDC47, CCDC59, CCDC62, CCDC82, CCDC86, CCDC9, CCDC90B, CCDC97, CCDC9B, CCL20, CCL26, CCM2, CCNA2, CCNB1IP1, CCNC, CCND2, CCNG2, CCNI, CCNK, CCNL1, CCNL2,
CCNP, CCNQ, CCNT2, CCSER1, CCT4, CCT5, CD101, CD109, CD248, CD274, CD55, CD58, CD68, CD8A, CD9, CDC123, CDC14B, CDC20B, CDC40, CDC42BPA, CDC42BPG, CDC42EP1, CDC42EP4, CDC42SE1, CDC42SE2,
CDC7, CDCA2, CDCA8, CDCP2, CDK13, CDK17, CDK5RAP2, CDK5RAP3, CDKAL1, CDKL4, CDKN1B, CDNF, CDS1, CDS2, CDYL, CEACAM18, CEACAM19, CEACAM22P, CEACAM6, CEBPB, CEBPG, CEBPZ, CECR2, CELSR3, CEMP1,
CENPH, CENPL, CENPU, CEP162, CEP170, CEP20, CEP44, CEP57, CEP63, CEP70, CEP78, CEP95, CERS4, CETN2, CFAP119, CFAP210, CFAP418, CFAP45, CFAP74, CFD, CFDP1, CFLAR, CFP, CHAC1, CHAF1A,
CHCHD1, CHCHD5, CHD2, CHD6, CHEK1, CHKA, CHML, CHMP1B, CHMP2A, CHMP2B, CHMP4A, CHMP4B, CHMP4C, CHPT1, CHRNA1, CHST10, CHST15, CHSY1, CHTOP, CIAO3, CIB1, CIB3, CIB4, CIBAR2, CIDEB,
CIMIP5, CIPC, CIRBP, CISD1, CITED1, CITED2, CITED4, CKS1B, CLASP2, CLCF1, CLCN4, CLDN12, CLDN16, CLDN22, CLDN24, CLEC4C, CLGN, CLIC4, CLINT1, CLIP1, CLK1, CLLU1, CLMP, CLN3, CLOCK,
CLPB, CLTB, CLTCL1, CMSS1, CMTM2, CNIH4, CNOT1, CNOT12, CNOT2, CNOT7, CNOT8, CNST, CNTN1, CNTNAP4, COA5, COG1, COG5, COL12A1, COL5A3, COMMD1, COMMD7, COMMD9, COPG2, COPS5, COQ10B,
COQ2, COQ5, COQ7, CORO2B, CORO7, CORO7-PAM16, COTL1, COX16, COX18, COX19, COX20, COX6A1, COX7A2, COX8A, COXFA4L2, CP, CPM, CPNE9, CPOX, CPS1, CPSF4, CPSF6, CRAT, CREB5, CREG1,
CRELD1, CRISP3, CRKL, CRNDE, CRTC3, CRYM, CSDE1, CSF1R, CSMD3, CSNK1G3, CSNK2A3, CSPP1, CSRNP2, CSRP1, CST9L, CSTF1, CTBP1, CTBP1-DT, CTBP2, CTC1, CTCF, CTDP1, CTDSP1, CTDSP2, CTF1,
CTH, CTNNAL1, CTPS2, CTR9, CTSC, CTSD, CTTN, CTTNBP2NL, CUEDC1, CUL1, CUL2, CXADR, CXCL1, CXCL17, CXCL2, CYB5A, CYB5D1, CYB5R1, CYB5R5, CYBA, CYBRD1, CYCS, CYP1B1, CYP27B1, CYP3A43,
CYREN, CYSTM1, DACT2, DAGLB, DAP, DARS2, DBI, DBP, DCAF11, DCAF17, DCAF4, DCAKD, DCLRE1B, DCTN1, DCTN6, DCTPP1, DCUN1D3, DCUN1D5, DDI2, DDIAS, DDIT3, DDIT4, DDRGK1, DDX19B, DDX20,
DDX27, DDX39A, DDX39B, DDX42, DDX47, DDX5, DDX52, DDX59, DDX6, DDX60L, DEFB1, DEGS1, DENND1B, DENND2D, DENND3, DERL2, DESI2, DGCR6, DGCR8, DGLUCY, DGUOK, DHCR24, DHCR7, DHPS, DHRS12,
DHRS4L1, DHRS7, DHX30, DHX32, DIRAS3, DISP1, DISP2, DKC1, DKFZP434J0226, DLD, DLEU1, DLEU2, DLX1, DLX4, DLX5, DMAC2, DMRTA1, DMTF1, DNA2, DNAAF11, DNAAF3, DNAJB11, DNAJB12, DNAJC11, DNAJC12,
DNAJC16, DNAJC19, DNAJC2, DNAJC3, DNAJC5B, DNASE1L3, DNASE2, DNM1L, DNM2, DNMBP, DNMBP-AS1, DNTTIP1, DOC2B, DOCK5, DOP1B, DPH3, DPM1, DPY19L4, DPY30, DPYSL2, DRAM1, DRC12, DRC2, DRC3, DRC8,
DROSHA, DSCAM-AS1, DSP, DTD2, DTL, DTNA, DTWD1, DTX4, DUS4L, DUSP1, DUSP16, DUSP23, DUSP6, DXO, DYM, DYNC2H1, DYNLT3, DYSF, E2F2, E2F3, E2F6, E4F1, EAF2, EBAG9, EBLN1,
EBLN2, EBPL, ECE2, ECH1, ECI1, ECPAS, ECSIT, EDEM2, EDN1, EED, EEF1A1, EEF1AKMT1, EEF1E1, EEF1E1-BLOC1S5, EEF2, EEIG1, EFCAB11, EFCAB13, EFCAB7, EFNA1, EGFR, EGLN2, EGOT, EHD2, EHMT1,
EID1, EIF1, EIF2AK3, EIF2B4, EIF2B5, EIF2S1, EIF2S2, EIF2S3, EIF3D, EIF4A1, EIF4A2, EIF4A3, EIF4B, EIF4EBP2, EIF4H, EIF5A2, EIF5B, EIPR1, ELANE, ELF3, ELOC, ELOVL3, ELOVL6, ELP2, ELP3,
EMC2, EMG1, ENC1, ENGASE, ENO1, ENO1-AS1, ENOSF1, ENPP1, ENSA, ENTPD4, EOMES, EP300, EPAS1, EPB41, EPC1, EPHA2, EPHA7, EPM2AIP1, EPS8, ERBB3, ERCC5, ERGIC3, ERI1, ERLN, ERP29,
ERP44, ERVMER34-1, ESCO1, ESRP1, ESRP2, ESRRA, ESYT1, ETF1, ETFA, ETFDH, ETV1, ETV3, ETV4, ETV6, EVPLL, EWSR1, EXD2, EXO1, EXOC3L4, EXOC6B, EXOC7, EXOC8, EXOSC7, EXOSC8, EXOSC9,
EXT1, F11R, F7, FAAH2, FADD, FADS1, FAF1, FAHD1, FAM120B, FAM131A, FAM151B, FAM167A, FAM169A, FAM177A1, FAM180B, FAM186A, FAM219B, FAM227B, FAM229B, FAM234A, FAM234B, FAM241A, FAM43A, FAM50B, FAM53C,
FAM76B, FANCB, FANCF, FANCI, FAP, FAR1, FARSA, FAS, FASTKD3, FAXC, FBLL1, FBP1, FBP2, FBXL13, FBXL18, FBXL3, FBXO16, FBXO22, FBXO27, FBXO3, FBXO31, FBXO32, FBXO38, FBXO42, FBXO48,
FBXO8, FCF1, FDXR, FEM1B, FEM1C, FER1L4, FERMT2, FEZF1, FFAR4, FGFRL1, FGG, FHIP1A, FHIP1B, FHOD1, FILIP1L, FIMP1, FKBP9, FLCN, FLJ13224, FLJ21408, FLJ37201, FLNB, FLOT2, FLRT3, FMC1,
FMN1, FMO4, FMO9P, FNBP1L, FNBP4, FNDC3B, FNDC7, FNIP1, FNTA, FNTB, FOSB, FOXA1, FOXA2, FOXD2, FOXJ3, FOXM1, FOXN1, FOXN4, FOXO3, FPGS, FRAS1, FRYL, FST, FSTL1, FSTL5,
FTL, FTLP10, FURIN, FUT2BP, FUT3, FUT5, FXR2, FYN, FYTTD1, FZD4, FZD5, G3BP1, GABARAPL2, GABPB2, GABRA5, GADD45A, GADD45B, GALE, GALNT10, GALNT11, GALNT3, GALNT9, GALR1, GALT, GAPDH,
GARIN2, GARS1, GATC, GBE1, GBF1, GBP2, GCC2, GCH1, GCHFR, GCOM1, GDI2, GDPGP1, GEMIN2, GFM1, GFOD1, GFUS, GGCT, GGNBP1, GGNBP2, GHITM, GIN1, GIPC1, GLDC, GLG1, GLS2,
GLYCTK, GM2A, GMCL1, GMEB2, GNA12, GNAI3, GNAS-AS1, GNB4, GNMT, GOLGA5, GOLPH3L, GOLT1A, GON4L, GORASP2, GOT1, GOT2, GPAM, GPAT3, GPATCH11, GPATCH3, GPATCH4, GPBP1L1, GPC6, GPD1L, GPLD1,
GPM6B, GPR107, GPR108, GPR137C, GPR146, GPR153, GPR160, GPR180, GPR55, GPR85, GPRC5A, GPRC5C, GPT2, GPX4, GPX8, GRAMD1C, GRB10, GREB1, GRHL2, GRIP1, GRIPAP1, GRK3, GSC, GSDMC, GSE1,
GSG1, GSK3A, GSPT1, GTF2A1, GTF3C2, GTPBP1, GTPBP2, GTSF1L, GUCA1A, GUCD1, GXYLT1, GYS1, H1-4, H1-6, H2AC11, H2AC12, H2AC13, H2AC15, H2AC16, H2AC19, H2AC20, H2AC21, H2AC25, H2AC6, H2AC7,
H2AC8, H2AJ, H2AZ1, H2AZ2, H2BC10, H2BC11, H2BC12, H2BC13, H2BC15, H2BC21, H2BC26, H2BC4, H2BC5, H2BC7, H2BC8, H3-4, H3C1, H3C12, H3C4, H3C6, H3C7, H3C8, H4C1, H4C12, H4C3,
H4C4, H4C5, H4C6, H4C8, HABP2, HACD1, HACE1, HACL2, HAGH, HAL, HAS2-AS1, HAUS4, HAUS6, HAX1, HBEGF, HBP1, HBS1L, HCAR1, HDAC11, HDAC4, HDAC5, HDGF, HDLBP, HEATR1, HEATR5B,
HEBP2, HELZ, HELZ2, HERPUD1, HERPUD2, HES1, HES4, HEY2, HGSNAT, HHIPL2, HHLA2, HINT1, HINT2, HINT3, HIPK3, HIVEP2, HJV, HK1, HLA-E, HMBS, HMG20A, HMGA1P7, HMGB2, HMGN2, HMGN4,
HMMR, HMOX1, HNMT, HNRNPA1, HNRNPA1L2, HNRNPA1P10, HNRNPA3, HNRNPC, HNRNPF, HNRNPH1, HNRNPH3, HNRNPU, HNRNPUL1, HNRNPUL2, HNRNPUL2-BSCL2, HOMER2, HOOK2, HOPX, HOXA5, HOXB4, HOXC13, HOXD11, HPD, HPDL, HPGDS,
HPS3, HPSE, HSBP1L1, HSD17B11, HSD17B4, HSD17B6, HSDL2, HSPA13, HSPA14, HSPA2, HSPA4L, HSPA8, HSPA9, HSPB1, HSPB7, HSPB8, HSPBAP1, HSPD1, HSPE1, HSPE1-MOB4, HTR7, HYAL3, HYAL4, HYPK, IAH1,
IARS1, ICA1, ID1, ID2, IDH1, IDH3A, IDI1, IER3, IER3IP1, IER5, IFI35, IFIT1, IFNAR1, IFNGR1, IFT122, IGFBP4, IGFBP6, IGFLR1, IGSF8, IKBKG, IL17RA, IL19, IL1RAP, IL20, IL22RA2,
IL27, IL6R, ILF3, ILRUN, IMMT, IMP3, IMPA2, IMPDH2, INCENP, INF2, ING3, ING4, INHBB, INHBE, INKA2, INO80, INO80B, INO80B-WBP1, INSR, INTS1, INTS7, INVS, IPMK, IPO11, IPO4,
IPO7, IQCB1, IQCN, IRAK1BP1, IRAK4, IRF2, IRF2BP1, IRX5, ISG20, ISL2, ISOC2, IST1, ITGA1, ITGA5, ITGB2, ITGB3, ITGB3BP, IWS1, JADE3, JAGN1, JDP2, JMJD6, JMY, JPH2, JPX,
JRKL, JUNB, JUP, KAAG1, KANK4, KANSL1L, KATNB1, KBTBD3, KCNG3, KCNK1, KCNK15, KCNK2, KCNN2, KCNT1, KCTD15, KCTD19, KCTD2, KCTD20, KCTD3, KCTD7, KCTD9, KDF1, KDM2A, KDM2B, KDM6A,
KDM7A, KEAP1, KHDC1L, KIAA0232, KIAA0753, KIAA0825, KIF18B, KIF20A, KIF20B, KIF27, KIF3A, KIFBP, KITLG, KLF1, KLF10, KLF3, KLF5, KLF6, KLHDC9, KLHL12, KLHL15, KLHL21, KLHL24, KLHL30, KLHL40,
KLHL5, KLHL7, KLK12, KLLN, KMT2E, KMT5A, KMT5C, KNDC1, KNG1, KNL1, KNTC1, KPNA1, KPNA7, KPNB1, KRR1, KRT15, KRT23, KRT34, KRT73, KRTAP3-2, KRTCAP2, KRTDAP, KSR1, KSR2, LAMTOR4,
LANCL1, LAPTM4A, LAPTM5, LARP7, LARS1, LARS2, LATS2, LBP, LCLAT1, LCMT1, LCN2, LDHA, LDLR, LDLRAD1, LENG1, LEO1, LGALS3, LGALS8, LGALS8-AS1, LGALSL, LGR5, LHFPL3, LIAS, LIG3, LIG4,
LIMS1, LIN37, LIN7B, LINC00111, LINC00112, LINC00184, LINC00189, LINC00229, LINC00239, LINC00254, LINC00313, LINC00323, LINC00324, LINC00460, LINC00467, LINC00469, LINC00471, LINC00479, LINC00862, LINC01465, LINC01547, LINC01555, LINC01588, LINC02817, LINC02870,
LINC02908, LINC03033, LIPC, LIPH, LIPT2, LLGL2, LMBR1L, LMBRD1, LMF2, LMNB1, LMO4, LMOD3, LOC100128164, LOC100130417, LOC100130691, LOC100130880, LOC100132781, LOC100190940, LOC100270746, LOC100287042, LOC100288748, LOC100288846, LOC100289230, LOC100506023, LOC100506274,
LOC100506368, LOC100506469, LOC100506746, LOC100507053, LOC100507091, LOC100507462, LOC100507537, LOC100507577, LOC100533997, LOC145783, LOC148413, LOC148709, LOC153684, LOC154449, LOC155060, LOC158435, LOC256880, LOC257396, LOC283335, LOC283440, LOC284648, LOC285847, LOC286190, LOC286238, LOC374443,
LOC441204, LOC441242, LOC643339, LOC643441, LOC643770, LOC643802, LOC644961, LOC647323, LOC648987, LOC653160, LOC727896, LOC728752, LONP1, LONRF1, LONRF3, LPAR2, LPGAT1, LPXN, LRATD2, LRCH2, LRFN3, LRIF1, LRIG1, LRP10, LRP1B,
LRP2BP, LRRC1, LRRC23, LRRC36, LRRC37A3, LRRC4C, LRRC59, LRRC61, LRRC75B, LRRCC1, LRRFIP2, LSM12, LSM14A, LSM4, LTB4R, LTB4R2, LTBR, LTN1, LUC7L2, LY6D, LY6S-AS1, LYPD3, LYPD6, LYPLA1, LYRM1,
LYRM7, LYSMD1, LZIC, LZTFL1, MAB21L3, MACC1, MAD2L1BP, MAEL, MAF, MAGEA10, MAGT1, MAK, MAL2, MALAT1, MAML1, MAN1A1, MANBA, MAP1LC3B, MAP1S, MAP2K3, MAP3K1, MAP3K11, MAP3K12, MAP3K13, MAP3K3,
MAP3K5, MAP3K8, MAP4, MAP4K5, MAPK10, MAPK3, MARCHF10, MARCHF3, MARK1, MARK3, MARS1, MAST4, MASTL, MAT1A, MATCAP1, MATCAP2, MAZ, MBD4, MBD6, MBIP, MC3R, MCC, MCCC2, MCL1, MCM10,
MCOLN1, MCTS1, MCU, MDC1, MDH1, MDM2, MDM4, MDP1, ME1, ME3, MEAK7, MED1, MED13L, MED17, MED20, MED28, MED29, MED30, MED7, MEF2A, MEIOB, MEIS1, MELTF, MESP1, MESP2,
MEST, METAP1D, METTL14, METTL23, METTL25, METTL5, METTL8, METTL9, MEX3C, MFAP1, MFAP3L, MFAP4, MFSD2A, MGC16275, MGST1, MGST2, MGST3, MIA2, MIB1, MIDEAS, MIF, MIF4GD, MINDY4, MIR1206, MIR1248,
MIR1281, MIR130B, MIR141, MIR146B, MIR1539, MIR181B2, MIR1908, MIR200C, MIR211, MIR2110, MIR2117, MIR2277, MIR22HG, MIR301B, MIR30E, MIR3143, MIR3148, MIR3150A, MIR3150B, MIR3175, MIR3178, MIR3190, MIR3191, MIR3193, MIR3197,
MIR320A, MIR320E, MIR324, MIR345, MIR3609, MIR3610, MIR3650, MIR3651, MIR365A, MIR3661, MIR3671, MIR378E, MIR3917, MIR3928, MIR3936, MIR3936HG, MIR3939, MIR4253, MIR4256, MIR4257, MIR4262, MIR4269, MIR4325, MIR4423, MIR4429

Gene set: CEBPB_MCF-7_hg19_1
